# septin cytoskeleton organization

Organism: Macaca mulatta
Source: Gene Ontology annotations
Aspect: biological process
Evidence codes: IEA electronic annotation

A process that is carried out at the cellular level which results in the assembly, arrangement of constituent parts, or disassembly of cytoskeletal structures comprising septin complexes and their associated proteins.

Genes annotated directly (1):
- LRCH3 (leucine rich repeats and calponin homology domain containing 3): involved in, IEA

Further genes annotated to more specific terms (3):
SEPTIN12, RTKN, ANLN

Identifier: GO:0032185
Synonyms: septin cytoskeleton organisation
Parent terms: is a cytoskeleton organization
Child terms with annotated genes: septin ring organization (3)
